Organism: Mus musculus
Source: miEAA, miRBase Cluster precursor

microRNAs (6):
mmu-mir-181c mmu-mir-181d mmu-mir-23a mmu-mir-24-2 mmu-mir-27a mmu-mir-3074-2

microRNA set: chr8 84178716 84208907
